positive regulation of adaptive immune response
Sus scrofa, Gene Ontology annotations

Any process that activates or increases the frequency, rate, or extent of an adaptive immune response.

Identifier: GO:0002821
Synonyms: up regulation of adaptive immune response; up-regulation of adaptive immune response; upregulation of adaptive immune response
Parent terms: is a regulation of adaptive immune response; is a positive regulation of immune response
Regulates: positively regulates adaptive immune response
Child terms with annotated genes: positive regulation of adaptive immune response based on somatic recombination of immune receptors built from immunoglobulin superfamily domains (62); positive regulation of adaptive immune memory response (1)
Aspect: biological process
Evidence codes: IBA biological aspect of ancestor; IEA electronic annotation; ISS sequence or structural similarity

Genes annotated directly (5):
- AKIRIN2 (akirin 2): involved in, ISS
- FADD (Fas associated via death domain): involved in, IEA
- IL6ST (interleukin 6 cytokine family signal transducer): involved in, IEA
- SASH3 (SAM and SH3 domain containing 3): involved in, IBA
- SKAP1 (src kinase associated phosphoprotein 1): involved in, IEA

Further genes annotated to more specific terms (62):
A0A286ZLI7, A0A287A642, A0A287B6K9, AZGP1, BRD2, CCR2, CD1.1, CD1B, CD1D, CD1E, CD226, CD4, CD81, CLCF1, DENND1B, EP300, FBXO38, HMCES, HSPD1, IL12A, IL12B, IL18, IL18R1, IL1B, IL1R1,
IL23A, IL23R, IL4, K7GLN3, KLHL22, KMT5C, LOC100521998, LOC106508817, MAD2L2, MALT1, MSH2, NECTIN2, NFKBIZ, PAXIP1, PMS2, PRKAA1, PRKCQ, RIF1, RSAD2, SECTM1, SHLD1, SHLD2, SHLD3, SLAMF1, SLC22A13,
TBX21, TFRC, TGFB1, TNFSF13, TP53BP1, TRAF2, TRAF6, TREM2, ULBP1, XCL1, ZBTB1, ZP3
